Disease: IMAGe syndrome
Species: Rattus norvegicus
Database: Alliance of Genome Resources disease annotations
Description: A syndrome that is characterized by intrauterine growth restriction, metaphyseal dysplasia, adrenal hypoplasia congenita, genital abnormalities and has material basis in heterozygous mutation in the CDKN1C gene.
Identifier: DOID:0050885
Synonyms: Adrenal Hypoplasia, Cytomegalic Type; IMAGE; intrauterine growth restriction, metaphyseal dysplasia, adrenal hypoplasia congenita, genital abnormalities; intrauterine growth retardation, metaphyseal dysplasia, adrenal hypoplasia congenita, and genital anomalies
Parent terms: is a syndrome; is a osteochondrodysplasia; is a Urogenital Abnormalities; is a Fetal Growth Retardation; is a Adrenal Insufficiency
Evidence codes: IEA electronic annotation

Associated genes (1):
- Cdkn1c (cyclin-dependent kinase inhibitor 1C): implicated via orthology, IEA based on CDKN1C (Hsa)
